Gene set: negative regulation of myeloid cell apoptotic process
Species: Homo sapiens
Database: Harmonizome dataset GO Biological Process Annotations
Description: Any process that stops, prevents, or reduces the frequency, rate, or extent of a myeloid cell apoptotic process. (Gene Ontology, GO_0033033)
Link: http://amigo.geneontology.org/amigo/term/GO:0033033
Set type: biological process
Association: gene-biological process associations from curated gene annotations
Measurement: association by literature curation

Genes (14):
SELENOS MAEA FCER1G CXCR2 CCL5 CLEC5A IRF7 APOH STAT5A BCL2 EPO MIF NOD2 KITLG
